Organism: Homo sapiens
Source: miEAA, miRTarBase mature

microRNAs (15):
hsa-miR-122b-5p, hsa-miR-1236-5p, hsa-miR-142-3p, hsa-miR-30a-5p, hsa-miR-30b-5p, hsa-miR-30c-5p, hsa-miR-30d-5p, hsa-miR-30e-5p, hsa-miR-3174, hsa-miR-3616-5p, hsa-miR-4255, hsa-miR-4765, hsa-miR-4795-5p, hsa-miR-573, hsa-miR-653-5p

microRNA set: ADPRHL1
